Organism: Drosophila melanogaster
Source: Gene Ontology annotations
Aspect: biological process
Evidence codes: IEA electronic annotation; IEP expression pattern; IMP mutant phenotype; TAS traceable author statement

Genes annotated directly (2):
- phyl (phyllopod): involved in, IMP PMID:7859287; IEP PMID:7888014; IMP PMID:7888014
- svp (seven up): involved in, TAS PMID:11105896; IEA

GO term: R1/R6 cell fate commitment
The process in which the R1/R6 photoreceptors commit to their cell fate. R1 and R6 are paired photoreceptors which contribute the outer rhabdomeres.
Identifier: GO:0007462
Parent terms: is a compound eye photoreceptor fate commitment; part of R1/R6 cell differentiation
